Organism: Homo sapiens
Source: Enrichr library Rummagene kinases
Set type: gene sets mined from supplementary tables of open-access papers
Resource: https://rummagene.com/

Genes (22):
- ABCB4 (ATP binding cassette subfamily B member 4)
- CCL24 (C-C motif chemokine ligand 24)
- CDK14 (cyclin dependent kinase 14)
- CLDN12 (claudin 12)
- CYP51A1 (cytochrome P450 family 51 subfamily A member 1)
- EIF4H (eukaryotic translation initiation factor 4H)
- GTF2IRD2 (GTF2I repeat domain containing 2)
- GTF2IRD2B (GTF2I repeat domain containing 2B)
- HGF (hepatocyte growth factor)
- LIMK1 (LIM domain kinase 1)
- MAGI2 (membrane associated guanylate kinase, WW and PDZ domain containing 2)
- NCF1 (neutrophil cytosolic factor 1)
- NCF1B (neutrophil cytosolic factor 1B (pseudogene))
- NCF1C (neutrophil cytosolic factor 1C (pseudogene))
- PCLO (piccolo presynaptic cytomatrix protein)
- PON1 (paraoxonase 1)
- SAMD9L (sterile alpha motif domain containing 9 like)
- SEMA3C (semaphorin 3C)
- SGCE (sarcoglycan epsilon)
- SLC25A13 (solute carrier family 25 member 13)
- SRRM3 (serine/arginine repetitive matrix 3)
- STEAP2 (STEAP2 metalloreductase)

Gene list: PMC4330385-supp Gkv024 nar-03005-x-2014-File010.pdf-67-LIMK1 LIMK1
Study: PMC4330385
